Transcription factor: Nfyc (nuclear transcription factor-Y gamma)
Species: Mus musculus
Database: DoRothEA, low-confidence levels D and E
Confidence scale: A (highest, curated) to E (lowest, predicted from motifs or co-expression)

Confidence D, positive mode of regulation (15):
- Ccnd2 (cyclin D2)
- Fdps (farnesyl diphosphate synthetase)
- Fas (Fas cell surface death receptor)
- Fxr2 (FMR1 autosomal homolog 2)
- Cdkn1b (cyclin dependent kinase inhibitor 1B)
- Abcb1b (ATP-binding cassette, sub-family B member 1B)
- Gfi1b (growth factor independent 1B)
- Hoxb7 (homeobox B7)
- Lpin1 (lipin 1)
- H2-Ea (histocompatibility 2, class II antigen E alpha)
- Sox3 (SRY (sex determining region Y)-box 3)
- Abcb1a (ATP-binding cassette, sub-family B member 1A)
- H1f5 (H1.5 linker histone, cluster member)
- Fos (Fos proto-oncogene, AP-1 transcription factor subunit)
- Sox18 (SRY (sex determining region Y)-box 18)
